Compound: PD084012
Species: Homo sapiens
Database: Probes & Drugs

Targets (8):
- CCNB1 (cyclin B1): biochemical pActivity 5.8
- CCNE1 (cyclin E1): biochemical pActivity 6.62
- CCNT1 (cyclin T1): biochemical pActivity 7.51
- CDC7 (cell division cycle 7): biochemical pActivity 9.07
- CDK1 (cyclin dependent kinase 1): biochemical pActivity 5.8
- CDK2 (cyclin dependent kinase 2): biochemical pActivity 6.62
- CDK9 (cyclin dependent kinase 9): biochemical pActivity 7.51
- DBF4 (DBF4-CDC7 kinase regulatory subunit): biochemical pActivity 9.07
